epididymosome
Mus musculus, Gene Ontology annotations

A microvesicle of the epididymal fluid, from which spermatozoa acquire membrane proteins.

Identifier: GO:0098875
Parent terms: is a microvesicle
Aspect: cellular component
Evidence codes: ISO sequence orthology; ISS sequence or structural similarity

Genes annotated directly (1):
- Ppfia3 (protein tyrosine phosphatase, receptor type, f polypeptide (PTPRF), interacting protein (liprin), alpha 3): located in, ISS; ISO
